Glycosylphosphatidylinositol (GPI)-anchor biosynthesis
Mus musculus, Enrichr library KEGG 2019 Mouse

Set type: genes taking part in a curated pathway
Resource: https://www.kegg.jp/

Genes (25):
Dpm2, Gpaa1, Gpld1, Pgap1, Pigf, Piga, Pigb, Pigc, Pigg, Pigh, Pigk, Pigl, Pigm, Pign, Pigo, Pigp, Pigq, Pigs, Pigt, Pigu, Pigv, Pigw, Pigx, Pigyl, Pigz
